Set: LINC00458
Species: Homo sapiens
Database: Enrichr library lncHUB lncRNA Co-Expression
Set type: genes whose expression correlates most with the named gene across public RNA-seq samples
Resource: https://amp.pharm.mssm.edu/lnchub/

Genes (100):
- ACVR2B (activin A receptor type 2B)
- ARID3B (AT-rich interaction domain 3B)
- C13orf42 (chromosome 13 open reading frame 42)
- CCDC141 (coiled-coil domain containing 141)
- CCDC77 (coiled-coil domain containing 77)
- CCDC81 (coiled-coil domain containing 81)
- CCKBR (cholecystokinin B receptor)
- CDC25A (cell division cycle 25A)
- CDCA3 (cell division cycle associated 3)
- CDX4 (caudal type homeobox 4)
- CER1 (cerberus 1, DAN family BMP antagonist)
- CFAP95 (cilia and flagella associated protein 95)
- CLDN6 (claudin 6)
- CRIPTO (cripto, EGF-CFC family member)
- DDX47 (DEAD-box helicase 47)
- DND1 (DND microRNA-mediated repression inhibitor 1)
- DNMT3A (DNA methyltransferase 3 alpha)
- DNMT3B (DNA methyltransferase 3 beta)
- DNMT3L (DNA methyltransferase 3 like)
- DPPA2 (developmental pluripotency associated 2)
- DPPA3 (developmental pluripotency associated 3)
- DPPA4 (developmental pluripotency associated 4)
- EOMES (eomesodermin)
- FAM240A (family with sequence similarity 240 member A)
- FAM9C (family with sequence similarity 9 member C)
- FGF17 (fibroblast growth factor 17)
- FOXH1 (forkhead box H1)
- FRAT2 (FRAT regulator of Wnt signaling pathway 2)
- FSHR (follicle stimulating hormone receptor)
- FZD5 (frizzled class receptor 5)
- GBX2 (gastrulation brain homeobox 2)
- GDF3 (growth differentiation factor 3)
- GSC (goosecoid homeobox)
- HES3 (hes family bHLH transcription factor 3)
- HESX1 (HESX homeobox 1)
- HOXB1 (homeobox B1)
- IGF2BP1 (insulin like growth factor 2 mRNA binding protein 1)
- ITFG2 (integrin alpha FG-GAP repeat containing 2)
- JARID2 (jumonji and AT-rich interaction domain containing 2)
- KCNK12 (potassium two pore domain channel subfamily K member 12)
- KLF17 (KLF transcription factor 17)
- LARP7 (La ribonucleoprotein 7, transcriptional regulator)
- LEFTY2 (left-right determination factor 2)
- LIN28A (lin-28 RNA binding posttranscriptional regulator A)
- LIN28B (lin-28 RNA binding posttranscriptional regulator B)
- LMNTD1 (lamin tail domain containing 1)
- MAD2L2 (mitotic arrest deficient 2 like 2)
- MAGEB17 (MAGE family member B17)
- MAGOHB (mago homolog B, exon junction complex subunit)
- MIXL1 (Mix paired-like homeobox)
- MRPL51 (mitochondrial ribosomal protein L51)
- MRS2 (magnesium transporter MRS2)
- MSH6 (mutS homolog 6)
- NCR1 (natural cytotoxicity triggering receptor 1)
- NLRP2 (NLR family pyrin domain containing 2)
- NLRP7 (NLR family pyrin domain containing 7)
- NODAL (nodal growth differentiation factor)
- NOP2 (NOP2 nucleolar protein)
- OOEP (oocyte expressed protein)
- OR10A3 (olfactory receptor family 10 subfamily A member 3)
- OR14C36 (olfactory receptor family 14 subfamily C member 36)
- OR2M7 (olfactory receptor family 2 subfamily M member 7)
- OR2T4 (olfactory receptor family 2 subfamily T member 4)
- OTX2 (orthodenticle homeobox 2)
- PHB2 (prohibitin 2)
- PHC1 (polyhomeotic homolog 1)
- PIK3R5 (phosphoinositide-3-kinase regulatory subunit 5)
- PLSCR2 (phospholipid scramblase 2)
- POU5F1 (POU class 5 homeobox 1)
- POU5F1B (POU class 5 homeobox 1B)
- PRDM14 (PR/SET domain 14)
- PRRT1B (proline rich transmembrane protein 1B)
- SALL4 (spalt like transcription factor 4)
- SEPHS1 (selenophosphate synthetase 1)
- SERPINB9 (serpin family B member 9)
- SLC2A14 (solute carrier family 2 member 14)
- SLC2A3 (solute carrier family 2 member 3)
- SLC7A3 (solute carrier family 7 member 3)
- SP8 (Sp8 transcription factor)
- SPAM1 (sperm adhesion molecule 1)
- SPSB2 (splA/ryanodine receptor domain and SOCS box containing 2)
- TEAD4 (TEA domain transcription factor 4)
- TERF1 (telomeric repeat binding factor 1)
- TET1 (tet methylcytosine dioxygenase 1)
- TLE7 (TLE family member 7)
- TNFRSF8 (TNF receptor superfamily member 8)
- TPI1 (triosephosphate isomerase 1)
- TPRX1 (tetrapeptide repeat homeobox 1)
- TRIM60 (tripartite motif containing 60)
- TRIM71 (tripartite motif containing 71)
- TRIML2 (tripartite motif family like 2)
- USP44 (ubiquitin specific peptidase 44)
- UTF1 (undifferentiated embryonic cell transcription factor 1)
- VRTN (vertebrae development associated)
- ZFP42 (ZFP42 zinc finger protein)
- ZFP57 (ZFP57 zinc finger protein)
- ZIC3 (Zic family zinc finger 3)
- ZNF600 (zinc finger protein 600)
- ZSCAN10 (zinc finger and SCAN domain containing 10)
- ZYG11A (zyg-11 family member A, cell cycle regulator)
